Organism: Homo sapiens
Source: Harmonizome dataset Pathway Commons Protein-Protein Interactions
Set type: interacting protein
Association: protein-protein associations from low-throughput or high-throughput protein-protein interaction data
Measurement: association by data aggregation

Genes (22):
AKT1, AMFR, ASGR1, CALM1, E2F1, FKBP1A, HSP90AA1, HSPD1, MDM2, MDM4, MTBP, NOS3, ONECUT1, PSMD10, RB1, SUMO2, TAF1, THBS1, TOMM20, TP53, UBC, UBD

Gene set: DHFR
dihydrofolate reductase. Dihydrofolate reductase converts dihydrofolate into tetrahydrofolate, a methyl group shuttle required for the de novo synthesis of purines, thymidylic acid, and certain amino acids. While the functional dihydrofolate reductase gene has been mapped to chromosome 5, multiple intronless processed pseudogenes or dihydrofolate reductase-like genes have been identified on separate chromosomes. Dihydrofolate reductase deficiency has been linked to megaloblastic anemia. Several transcript variants encoding different isoforms have been found for this gene. [provided by RefSeq, Mar 2014] (NCBI Entrez Gene Database, 1719)
Link: http://www.ncbi.nlm.nih.gov/gene/1719
